Gene list: Cancer Stem Cell Lung Human
Species: Homo sapiens
Database: Enrichr library CellMarker 2024
Set type: marker genes of a cell type
Resource: http://bio-bigdata.hrbmu.edu.cn/CellMarker/

Genes (22):
PROM1, BMI1, MKI67, ALCAM, POU5F1, MYC, PLAUR, NANOG, THY1, FLOT2, ABCG2, ALDH1A1, CD44, CD24, ABCG5, ITGA6, KLF4, SOX2, RNMT, KIT, BIRC5, GLI1
